Organism: Rattus norvegicus
Source: Gene Ontology annotations
Aspect: biological process
Evidence codes: IEA electronic annotation

Genes annotated directly (1):
- Gdf2 (growth differentiation factor 2): involved in, IEA

Further genes annotated to more specific terms (114):
Rbpj Parp1 Mir21 Hfe Smad4 Gpc3 Ep300 Jak2 Acvr2a Stk11 Zfp423 Eng Sdcbp Ngly1 Elapor2 Fkbp8 Twsg1 Bmp7 Itga8 Kdr Bmp10 Notch2 Gata4 Inhba Zeb2
Bmp6 Tgfb3 Ccn1 Smad3 Bmper Sox11 Tgfb1i1 Ilk Neo1 Tgfbr2 Vsir Mir30b Acvr1b Dab2 Gdf7 Tgfb2 Ube2o Numa1 Ark2c Nrros Gata6 Scube3 Snw1 Tgfb1 Msx2
Bmp5 Cdkn1c Got1 Atoh8 Nodal Rnf111 Bmp2 Thbs1 Fermt1 Acvr1 Cdkn2b Flcn Slc2a10 Kcp Gdf11 Bmpr1a Foxd1 Sh2b1 Adissp Hsp90ab1 Bmp4 Smad2 Csnk2b Hipk2 Sulf1
Synj2bp Myocd Furin Kiaa0319 Tgfbr3 Men1 Glce Crb2 Ing2 Npnt Amh Crebbp Bmpr2 Msx1 Rgs19 Nup93 Pparg Cited2 Tgfbr1 Pelo Lrg1 Hes1 Fgf9 Lgals5 Fbxl15
Zc3h3 Mir20a Gipc1 Cdh5 Acvrl1 Mir140 Gdf5 Notch1 Tbx20 Acvr2b Gdf6 Hes5 Tsc22d1 Axin1

GO term: positive regulation of transmembrane receptor protein serine/threonine kinase signaling pathway
Any process that increases the rate, frequency, or extent of the series of molecular signals generated as a consequence of a transmembrane receptor serine/threonine kinase binding to its physiological ligand.
Identifier: GO:0090100
Synonyms: positive regulation of transmembrane receptor protein serine/threonine kinase signalling pathway
Parent terms: is a positive regulation of signal transduction; is a regulation of transmembrane receptor protein serine/threonine kinase signaling pathway
Regulates: positively regulates cell surface receptor protein serine/threonine kinase signaling pathway
Child terms with annotated genes: positive regulation of transforming growth factor beta receptor signaling pathway (36); positive regulation of BMP signaling pathway (42); positive regulation of activin receptor signaling pathway (7); positive regulation of SMAD protein signal transduction (42)
